Organism: Homo sapiens
Source: Harmonizome dataset CCLE Cell Line Proteomics
Set type: cell line
Association: gene-cell line associations by differential expression of genes across cell lines
Measurement: protein expression by mass spectrometry

Genes (315):
SLC16A1 TIMM21 PCYT1B KRT81 MPG CYP2U1 GGCX SNX11 PIEZO1 DTX2 GDF1 TNNC2 YJU2B RSBN1 BBC3 RHPN2 PRMT6 ABHD6 TATDN2 PREB ATP1B1 TTC13 GTF3C2 MRPL3 ANAPC11
VPS36 TNK2 CNOT8 GNAQ SLC38A1 FASTKD2 NTM FOXC1 GPRASP2 TMEM120B CDH4 TFAP4 ACTR1A DSP SREBF2 RPS19BP1 NAGLU TAX1BP1 EPS8L1 PROCR N4BP2L2 TMEM106B POGLUT2 DIAPH1 MRPL16
FSTL1 NNMT LMBRD2 PLEKHM2 ABCF1 NIPSNAP3B CLCN7 TP53I11 YME1L1 MSL3 FBXO4 GDAP1 CHCHD3 SEL1L TRABD NT5C3A ZNF184 LAMC1 TASOR RBM45 PIP4K2A RNF167 SNRNP70 RPL17 DSC2
ELF1 DEPTOR STIM2 IL13RA1 RAB11FIP2 UGDH NFX1 RHOT2 MAN1A1 MGAM SHROOM3 CENPE DGAT1 ZNF185 ANXA13 RSRC2 PDE4DIP TXN TNFRSF21 VMA22 BUD31 ALOX5 SCO2 BCAS1 DPEP1
DHX16 ACSL1 PTGES TOMM20 CNBP BRD1 ATRAID OCRL CYFIP2 HELLS GTF2H4 NFYA TMED8 MAOA MEX3C MMAB CSNK1A1 TSR2 RIC1 EPB41L4B SLC75A1 PHF23 BRD4 PSAT1 SF3B3
TADA3 UBE2C EIF3F LRRC41 TASOR2 DHFR GSTZ1 TMEM131L TAF6L CLCN5 FSD1L MCTP2 FYTTD1 MFSD1 NSRP1 PSMC5 HMGB2 TRAK2 NOP58 HERC1 PRDX4 LGALS3BP KLHL20 CD47 SPTBN1
COL18A1 MAP3K11 GNS HMGN4 HMGN2 GNB3 CYB5R2 NEK7 MOB2 MED30 BSDC1 TTN TNPO2 CRYAB GTF2E1 SNX33 THOC7 COX5B RBMS2 RBSN BCL2 GOSR1 PSMA3 GSS MIOS
DHODH CPOX IRF5 WDR20 ANKRD12 MIB2 ESYT1 PHLDA2 UGP2 ANTKMT XIRP1 SLC30A7 APOD PREP WDR4 NEBL MSANTD4 AIMP1 ATP1A4 SS18L1 TRIM56 CCPG1 ATP6V1D USP34 TRMT1L
CXXC1 SRRM2 CYP2S1 DNAJC12 LEMD3 TMEM201 USP9X TRIP10 PAAF1 ANKRD11 TOPORS KIF2A YEATS4 PAX9 RRAS2 ARHGEF1 ITGA4 RABGEF1 ECI2 CHMP4A IDUA IRF6 DCAF8L2 FAM120C RPS6KA1
NGFR HAUS2 MTHFD2L DTWD2 ELP1 OTUD3 OSBPL1A PDE8A ST13 TSPAN9 PI4KA FIZ1 GRB2 TM9SF4 MCUB SCIN KRT7 AKAP5 NEK9 TIMP2 FOXO3 PTPRM PACSIN3 NUP35 CNGB1
COMMD9 CDC7 ATXN7L3B B3GLCT ZC3H7B KAT8 PLEKHH3 SON GRAMD1A CSTF3 AGPAT2 TAF5 DHX33 DERL2 PALM2AKAP2 FAM110A SLC39A14 PRC1 SUCO CLTB BLOC1S3 ARHGAP26 LSS AGFG1 RAB3GAP2
PPP1R35 APOOL TUBGCP5 RPL34 ADAT2 RYR1 KMT2B PDK2 EIF4A3 KRT35 SRSF6 EIF3C MAPRE1 TMEM209 PAFAH1B1 PPIL4 TTC4 OPA3 ABLIM3 PCCB SSX2IP ARHGEF28 CARD8 NASP SCAND1
RALB SPATA20 STX16 SHROOM2 GTF3C6 SUPT6H PCDHB2 NCAM1 SSBP2 NDUFAF5 GTF2H3 USP42 MARK2 SURF4 DDX11

Gene list: NCIH650_LUNG
Lung Adenocarcinoma cell line (Cancer Cell Line Encyclopedia)
Link: https://depmap.org/portal/cell_line/NCIH650_LUNG
